# glucose-6-phosphate dehydrogenase activity (GO:0004345)

Organism: Rattus norvegicus
Source: miEAA, GO Annotations indirect mature

microRNAs (1):
rno-miR-1-3p
